xenobiotic transport
Mus musculus, Gene Ontology annotations

The directed movement of a xenobiotic into, out of or within a cell, or between cells, by means of some agent such as a transporter or pore. A xenobiotic is a compound foreign to the organism exposed to it. It may be synthesized by another organism (like ampicilin) or it can be a synthetic chemical.

Identifier: GO:0042908
Parent terms: is a transport
Child terms with annotated genes: xenobiotic transmembrane transport (16); xenobiotic export from cell (15); xenobiotic transport across blood-nerve barrier (1); xenobiotic transport across blood-brain barrier (6)
Aspect: biological process
Evidence codes: IBA biological aspect of ancestor; IDA direct assay; IEA electronic annotation; IGI genetic interaction; IMP mutant phenotype; ISO sequence orthology; ISS sequence or structural similarity

Genes annotated directly (30):
- Abca3 (ATP-binding cassette, sub-family A member 3): involved in, ISS; IEA; ISO
- Abca8a (ATP-binding cassette, sub-family A member 8a): involved in, ISS; ISO
- Abca8b (ATP-binding cassette, sub-family A member 8b): involved in, ISS; IEA; ISO
- Abcb1a (ATP-binding cassette, sub-family B member 1A): acts upstream of or within, IMP (occurs in brain blood vessel) PMID:15126373; IGI with Abcb1b PMID:16651435; IGI with Abcg2, Abcb1b PMID:19567673; IGI with Abcg2, Abcb1b (occurs in cerebrospinal fluid) PMID:19567673; 5 more
- Abcb1b (ATP-binding cassette, sub-family B member 1B): acts upstream of or within, IGI with Abcb1a PMID:16651435; IGI with Abcg2, Abcb1a PMID:19567673; IGI with Abcg2, Abcb1a (occurs in cerebrospinal fluid) PMID:19567673; IGI with Abcg2, Abcb1a (occurs in liver) PMID:23454352; 1 more
- Abcc1 (ATP-binding cassette, sub-family C member 1): involved in, IMP (occurs in astrocyte; has input calcein) PMID:26200696; IBA; ISO; IEA
- Abcc2 (ATP-binding cassette, sub-family C member 2): acts upstream of or within, IMP PMID:25952649; IMP (occurs in brain) PMID:33171190; ISS PMID:25952649
- Abcc3 (ATP-binding cassette, sub-family C member 3): acts upstream of or within, ISS PMID:25952649 | involved in, IEA; ISO
- Abcc4 (ATP-binding cassette, sub-family C member 4): acts upstream of or within, ISS PMID:25952649
- Abcc5 (ATP-binding cassette, sub-family C member 5): involved in, IEA; ISO
- Abcg1 (ATP binding cassette subfamily G member 1): acts upstream of or within, IDA PMID:23436212
- Abcg2 (ATP binding cassette subfamily G member 2 (Junior blood group)): acts upstream of or within, IMP (occurs in brain blood vessel) PMID:15126373; IMP (occurs in liver) PMID:15722455; IMP (occurs in bile) PMID:15722455; IMP PMID:16651435; 26 more
- Cyp3a13 (cytochrome P450, family 3, subfamily a, polypeptide 13): acts upstream of or within, IMP PMID:32087611
- Egfr (epidermal growth factor receptor): acts upstream of or within, IMP (occurs in intestine; has input erlotinib) PMID:28790147; IMP PMID:28790147
- Fabp1 (fatty acid binding protein 1, liver): acts upstream of or within, IMP (has input Delta(9)-tetrahydrocannabinol) PMID:31110286
- Gja1 (gap junction protein, alpha 1): involved in, IMP (occurs in astrocyte; has input calcein) PMID:26200696
- Nr1i2 (nuclear receptor subfamily 1, group I, member 2): involved in, ISS; IEA; ISO
- Slc15a2 (solute carrier family 15 (H+/peptide transporter), member 2): involved in, IMP (has target start location cerebrospinal fluid; has target end location blood; has input dipeptide) PMID:17452417; IMP (has target start location choroid plexus; has target end location cerebrospinal fluid; has input dipeptide; has target start location cerebral cortex; has target end location cerebrospinal fluid) PMID:17452417
- Slc22a1 (solute carrier family 22 (organic cation transporter), member 1): involved in, IDA PMID:11463829; ISO
- Slc22a2 (solute carrier family 22 (organic cation transporter), member 2): involved in, ISO; IEA
- Slc22a3 (solute carrier family 22 (organic cation transporter), member 3): involved in, IEA; ISO
- Slc22a4 (solute carrier family 22 (organic cation transporter), member 4): involved in, ISO
- Slc29a4 (solute carrier family 29 (nucleoside transporters), member 4): involved in, ISO
- Slc2a1 (solute carrier family 2 (facilitated glucose transporter), member 1): involved in, ISO; IEA
- Slc31a1 (solute carrier family 31, member 1): involved in, IMP (has input cisplatin) PMID:12370430; IMP PMID:16847145; IMP PMID:19144690; ISS; 2 more
- Slc67a1 (solute carrier family 67 member 1): involved in, ISO
- Slc7a5 (solute carrier family 7 (cationic amino acid transporter, y+ system), member 5): involved in, IEA; ISO
- Slco1a1 (solute carrier organic anion transporter family, member 1a1): acts upstream of or within, IGI with Slco1b2 (occurs in bile) PMID:24194565; IMP (occurs in plasma) PMID:24194565; IGI with Slco1b2 PMID:32087611
- Slco1b2 (solute carrier organic anion transporter family, member 1b2): acts upstream of or within, IMP (occurs in liver) PMID:18413659; IMP (occurs in plasma) PMID:18413659; IMP (occurs in plasma; has input rifampicin; has input pravastatin) PMID:18413659; IGI with Slco1a1 (occurs in bile) PMID:24194565; 11 more
- Slco2b1 (solute carrier organic anion transporter family, member 2b1): acts upstream of or within, IMP PMID:34205780

Genes annotated directly: involved in, IEA (6):
- Abcb5 (ATP-binding cassette, sub-family B member 5)
- Abcc10 (ATP-binding cassette, sub-family C member 10)
- Slc22a6 (solute carrier family 22 (organic anion transporter), member 6)
- Slc22a8 (solute carrier family 22 (organic anion transporter), member 8)
- Slc43a3 (solute carrier family 43, member 3)
- Slc47a1 (solute carrier family 47, member 1)

Further genes annotated to more specific terms (14):
Ralbp1, Abcb11, Atraid, Cldn1, Slc37a3, Syt1, Atp8b1, Abcg3, Cdc50a, Abcc6, Slc17a3, Oscp1, Slc47a2, Slc19a1
